# PMC7825356-8844261.f3.docx-55-TCF21 TCF21

Organism: Homo sapiens
Source: Enrichr library Rummagene transcription factors
Set type: gene sets mined from supplementary tables of open-access papers
Resource: https://rummagene.com/

Genes (49):
- KIAA1958 (KIAA1958)
- PODXL (podocalyxin like)
- CALCR (calcitonin receptor)
- ZNF324B (zinc finger protein 324B)
- RFX6 (regulatory factor X6)
- ZSWIM6 (zinc finger SWIM-type containing 6)
- ADAT2 (adenosine deaminase tRNA specific 2)
- MAOA (monoamine oxidase A)
- STRIP2 (striatin interacting protein 2)
- MLPH (melanophilin)
- SLC25A37 (solute carrier family 25 member 37)
- UBE4B (ubiquitination factor E4B)
- TUBB4A (tubulin beta 4A class IVa)
- LRRTM3 (leucine rich repeat transmembrane neuronal 3)
- CUL5 (cullin 5)
- COL27A1 (collagen type XXVII alpha 1 chain)
- BAIAP3 (BAI1 associated protein 3)
- ZNF324 (zinc finger protein 324)
- ADAMTS14 (ADAM metallopeptidase with thrombospondin type 1 motif 14)
- IGFN1 (immunoglobulin like and fibronectin type III domain containing 1)
- MCTP2 (multiple C2 and transmembrane domain containing 2)
- AMT (aminomethyltransferase)
- DNMBP (dynamin binding protein)
- DCAF12L2 (DDB1 and CUL4 associated factor 12 like 2)
- PTCHD4 (patched domain containing 4)
- PLB1 (phospholipase B1)
- NHSL3 (NHS like 3)
- ATXN2L (ataxin 2 like)
- SPECC1L (sperm antigen with calponin homology and coiled-coil domains 1 like)
- HSPG2 (heparan sulfate proteoglycan 2)
- TBC1D5 (TBC1 domain family member 5)
- PCBD1 (pterin-4 alpha-carbinolamine dehydratase 1)
- LRRC28 (leucine rich repeat containing 28)
- DCAF12L1 (DDB1 and CUL4 associated factor 12 like 1)
- RESF1 (retroelement silencing factor 1)
- CBX5 (chromobox 5)
- SFT2D2 (SFT2 domain containing 2)
- PARD3B (par-3 family cell polarity regulator beta)
- GPN1 (GPN-loop GTPase 1)
- SLFN5 (schlafen family member 5)
- BRPF3 (bromodomain and PHD finger containing 3)
- RELA (RELA proto-oncogene, NF-kB subunit)
- HACD4 (3-hydroxyacyl-CoA dehydratase 4)
- BTF3L4 (basic transcription factor 3 like 4)
- EHD2 (EH domain containing 2)
- MYO18A (myosin XVIIIA)
- BICC1 (BicC family RNA binding protein 1)
- KCNC3 (potassium voltage-gated channel subfamily C member 3)
- ATP1B2 (ATPase Na+/K+ transporting subunit beta 2)

Study: PMC7825356
